Organism: Xenopus tropicalis
Source: Alliance of Genome Resources disease annotations
Evidence codes: IEA electronic annotation

Associated genes (1):
- ercc2 (excision repair cross-complementation group 2): implicated via orthology, IEA based on ERCC2 (Hsa), Ercc2 (Mmu), xpd-1 (Cel)

Disease: xeroderma pigmentosum group D
A xeroderma pigmentosum that has material basis in homozygous or compound heterozygous mutation in the excision repair gene ERCC2 on chromosome 19q13.
Identifier: DOID:0110845
Synonyms: xeroderma pigmentosum IV; xeroderma pigmentosum VIII; XP4; XP8; XPD; XPDC
Parent terms: is a xeroderma pigmentosum
